Organism: Mus musculus
Source: Gene Ontology annotations
Aspect: biological process
Evidence codes: IMP mutant phenotype; TAS traceable author statement

Genes annotated directly (3):
- Ccm2 (cerebral cavernous malformation 2): acts upstream of or within, IMP (results in acquisition of features of blood vessel endothelial cell) PMID:19151727
- Kdr (kinase insert domain protein receptor): involved in, TAS PMID:20406889
- Lipa (lipase A, lysosomal acid type): acts upstream of or within, IMP PMID:33357458

Further genes annotated to more specific terms (8):
- Dll1 (delta like canonical Notch ligand 1)
- Flvcr2 (feline leukemia virus subgroup C cellular receptor 2)
- Hey1 (hairy/enhancer-of-split related with YRPW motif 1)
- Hey2 (hairy/enhancer-of-split related with YRPW motif 2)
- Notch1 (notch 1)
- Rbpj (recombination signal binding protein for immunoglobulin kappa J region)
- Sptbn4 (spectrin beta, non-erythrocytic 4)
- Tmem100 (transmembrane protein 100)

GO term: blood vessel endothelial cell differentiation
The process in which a relatively unspecialized cell acquires specialized features of a blood vessel endothelial cell, a thin flattened cell that lines the inside surfaces of blood vessels.
Identifier: GO:0060837
Parent terms: is a endothelial cell differentiation; part of blood vessel development
Child terms with annotated genes: arterial endothelial cell differentiation (6); venous endothelial cell differentiation (1); blood vessel endothelial cell fate commitment (4)
